Set: histone H4-K5 acetylation
Species: Homo sapiens
Database: Harmonizome dataset GO Biological Process Annotations 2023
Description: The modification of histone H4 by the addition of an acetyl group to a lysine residue at position 5 of the histone. (Gene Ontology, GO_0043981)
Link: http://amigo.geneontology.org/amigo/term/GO_0043981
Set type: biological process
Association: gene-biological process associations from curated gene annotations
Measurement: association by literature curation

Genes (16):
- HCFC1 (host cell factor C1)
- ING4 (inhibitor of growth family member 4)
- ING5 (inhibitor of growth family member 5)
- JADE1 (jade family PHD finger 1)
- JADE2 (jade family PHD finger 2)
- JADE3 (jade family PHD finger 3)
- KANSL1 (KAT8 regulatory NSL complex subunit 1)
- KANSL2 (KAT8 regulatory NSL complex subunit 2)
- KANSL3 (KAT8 regulatory NSL complex subunit 3)
- KAT7 (lysine acetyltransferase 7)
- KAT8 (lysine acetyltransferase 8)
- MCRS1 (microspherule protein 1)
- MEAF6 (MYST/Esa1 associated factor 6)
- OGT (O-linked N-acetylglucosamine (GlcNAc) transferase)
- PHF20 (PHD finger protein 20)
- WDR5 (WD repeat domain 5)
